Organism: Mus musculus
Source: MSigDB 2026.2.Mm, Mammalian Phenotype Ontology

Members (8):
Adam17, Col8a1, Col8a2, Cpap, Lmx1b, Slc4a11, Tgfa, Tgfb2

Gene list: MP_ABNORMAL_DESCEMET_MEMBRANE_MORPHOLOGY
any structural anomaly in the transparent homogeneous acellular layer found between the substantia propria and the endothelial layer of the cornea, considered to be a highly developed basement membrane
Exact source: MP:0004284
